Organism: Mus musculus
Source: miEAA, GO Annotations indirect mature

microRNAs (1):
mmu-miR-223-3p

microRNA set: nucleotide-excision repair, DNA duplex unwinding (GO:0000717)
